vesicle transport along microtubule
Macaca mulatta, Gene Ontology annotations

The directed movement of a vesicle along a microtubule, mediated by motor proteins. This process begins with the attachment of a vesicle to a microtubule, and ends when the vesicle reaches its final destination.

Identifier: GO:0047496
Synonyms: microtubule-based vesicle localization
Parent terms: is a organelle transport along microtubule; is a vesicle cytoskeletal trafficking
Child terms with annotated genes: plus-end-directed vesicle transport along microtubule (1); synaptic vesicle transport along microtubule (11); retrograde neuronal dense core vesicle transport (3)
Aspect: biological process
Evidence codes: IBA biological aspect of ancestor; IEA electronic annotation

Genes annotated directly (5):
- CLN3 (CLN3 lysosomal/endosomal transmembrane protein, battenin): involved in, IBA; IEA
- DYNC1I1 (dynein cytoplasmic 1 intermediate chain 1): involved in, IEA
- HTT (huntingtin): involved in, IBA; IEA
- KIF5B (kinesin family member 5B): involved in, IBA; IEA
- RAB1A (RAB1A, member RAS oncogene family): involved in, IEA

Genes annotated directly: involved in, IBA (11):
BICDL2 F6UKE7 KIF16B KIF5A KIF5C KIFC2 NDE1 NDEL1 TRAK1 TRAK2 VAMP7

Further genes annotated to more specific terms (15):
AP3B1, AP3B2, AP3D1, AP3M1, AP3M2, AP3S1, BLOC1S3, BLOC1S6, DTNBP1, FYCO1, KIF1A, KIF1B, KIF1C, SNAPIN, TRIM46
